Wilson-Turner syndrome
Mus musculus, Alliance of Genome Resources disease annotations

A syndromic X-linked intellectual disability characterized by intellectual disability, truncal obesity, gynecomastia, hypogonadism, dysmorphic facial features, and short stature that has material basis in hemizygous mutation in the LAS1L gene on chromosome Xq12.

Identifier: DOID:0060814
Synonyms: LAS1L-RELATED CONDITION; MRXS6; MRXSWT; syndromic X-linked intellectual developmental disorder, Wilson-Turner type; syndromic X-linked mental retardation 6; Wilson Turner mental retardation syndrome
Parent terms: is a syndromic X-linked intellectual disability; is a X-linked recessive disease; is a gynecomastia; is a syndrome; is a obesity
Evidence codes: IEA electronic annotation

Associated genes (2):
- Hdac8 (histone deacetylase 8): implicated via orthology, IEA based on HDAC8 (Hsa)
- Las1l (LAS1-like (S. cerevisiae)): implicated via orthology, IEA based on LAS1 (Sce), LAS1L (Hsa)
